# RNA cap trimethylguanosine synthase activity

Organism: Drosophila melanogaster
Source: Gene Ontology annotations
Aspect: molecular function
Evidence codes: IBA biological aspect of ancestor

Catalysis of two successive methyl transfer reactions from AdoMet to the N-2 atom of guanosine, thereby converting 7-methylguanosine in an RNA cap to 2,2,7 trimethylguanosine.

Genes annotated directly (1):
- Tgs1 (Trimethylguanosine synthase 1): enables, IBA

Identifier: GO:0071164
Synonyms: cap hypermethylase activity; RNA trimethylguanosine synthase activity
Parent terms: is a RNA methyltransferase activity; is a S-adenosylmethionine-dependent methyltransferase activity
